Organism: Mus musculus
Source: MSigDB 2026.2.Mm, Mammalian Phenotype Ontology

Members (22):
- Hectd1 (HECT domain E3 ubiquitin protein ligase 1)
- Hspg2 (perlecan (heparan sulfate proteoglycan 2))
- Ltbp1 (latent transforming growth factor beta binding protein 1)
- Tgfb2 (transforming growth factor, beta 2)
- Foxe3 (forkhead box E3)
- Efemp2 (epidermal growth factor-containing fibulin-like extracellular matrix protein 2)
- Fbln5 (fibulin 5)
- Plxnd1 (plexin D1)
- Mus81 (MUS81 structure-specific endonuclease subunit)
- Atp7a (ATPase, copper transporting, alpha polypeptide)
- Fbn1 (fibrillin 1)
- Tgfbr2 (transforming growth factor, beta receptor II)
- Gata5 (GATA binding protein 5)
- Tgfbr1 (transforming growth factor, beta receptor I)
- Klf3 (Kruppel-like transcription factor 3 (basic))
- Lox (lysyl oxidase)
- Arhgap18 (Rho GTPase activating protein 18)
- Tnf (tumor necrosis factor)
- Thsd4 (thrombospondin, type I, domain containing 4)
- Adamtsl2 (ADAMTS-like 2)
- Atp2a2 (ATPase, Ca++ transporting, cardiac muscle, slow twitch 2)
- Galnt1 (polypeptide N-acetylgalactosaminyltransferase 1)

Gene list: MP_ABNORMAL_ASCENDING_AORTA_MORPHOLOGY
any structural anomaly of the portion of the aorta that arises from the base of the left ventricle and extends upward to the aortic arch and from which the coronary arteries arise
Exact source: MP:0009867
